GO term: N-hydroxyarylamine O-acetyltransferase activity
Species: Mus musculus
Database: Gene Ontology annotations
Description: Catalysis of the reaction: acetyl-CoA + an N-hydroxyarylamine = CoA + an N-acetoxyarylamine.
Identifier: GO:0046990
Parent terms: is a O-acetyltransferase activity
Aspect: molecular function
Evidence codes: IEA electronic annotation; ISO sequence orthology; ISS sequence or structural similarity

Genes annotated directly (3):
- Nat1 (N-acetyl transferase 1): enables, IEA; ISO
- Nat2 (N-acetyltransferase 2 (arylamine N-acetyltransferase)): enables, IEA; ISS; ISO
- Nat3 (N-acetyltransferase 3): enables, ISO
